catalytic complex
Xenopus laevis, Gene Ontology annotations

A protein complex which is capable of catalytic activity.

Identifier: GO:1902494
Synonyms: enzyme complex
Parent terms: is a protein-containing complex
Child terms with annotated genes: phosphopyruvate hydratase complex (4); histone deacetylase complex (12); classical-complement-pathway C3/C5 convertase complex (1); telomerase holoenzyme complex (3); proteasome core complex (30); guanylate cyclase complex, soluble (1); 1-alkyl-2-acetylglycerophosphocholine esterase complex (1); phenylalanine-tRNA ligase complex (2); aminoacyl-tRNA synthetase multienzyme complex (11); glutamate-cysteine ligase complex (3); dynein complex (30); beta-catenin destruction complex (2); glutamyl-tRNA(Gln) amidotransferase complex (3); box H/ACA snoRNP complex (2); SUMO activating enzyme complex (3); ribonuclease H2 complex (3); elongator holoenzyme complex (4); tricarboxylic acid cycle heteromeric enzyme complex (9); proton-transporting ATP synthase complex (19); cytochrome complex (30); gamma-secretase complex (3); catalytic step 1 spliceosome (5); catalytic step 2 spliceosome (9); tRNA-splicing ligase complex (6); phosphatase complex (29); ATPase complex (70); endonuclease complex (22); exoribonuclease complex (14); GTPase complex (24); peptidase complex (87); oxidoreductase complex (84); transferase complex (385); DNA repair complex (3)
Aspect: cellular component
Further genes annotated only to more specific terms: 789
Evidence codes: IEA electronic annotation

Genes annotated directly: part of, IEA (7):
- rnf168.L (ring finger protein 168, E3 ubiquitin protein ligase L homeolog)
- srcap.S (Snf2-related CREBBP activator protein S homeolog)
- dars1.L (aspartyl-tRNA synthetase 1 L homeolog)
- eef1e1.L (eukaryotic translation elongation factor 1 epsilon 1 L homeolog)
- srcap.L (Snf2-related CREBBP activator protein L homeolog)
- dars1.S (aspartyl-tRNA synthetase 1 S homeolog)
- rnf168.S (ring finger protein 168, E3 ubiquitin protein ligase S homeolog)
